# arthrogryposis-renal dysfunction-cholestasis syndrome

Organism: Homo sapiens
Source: GenCC gene-disease validity submissions

Genes (2):
- VIPAS39 (VPS33B interacting protein, apical-basolateral polarity regulator, spe-39 homolog): supportive (autosomal recessive, Orphanet) PMID:25239142
- VPS33B (VPS33B late endosome and lysosome associated): supportive (autosomal recessive, Orphanet) PMID:25239142

Identifier: MONDO:0017123
